# chromatin silencing complex

Organism: Xenopus laevis
Source: Gene Ontology annotations
Aspect: cellular component
Evidence codes: ISS sequence or structural similarity

Any protein complex that mediates changes in chromatin structure that result in transcriptional silencing.

Genes annotated directly (1):
- baz2a.L (bromodomain adjacent to zinc finger domain 2A L homeolog): part of, ISS

Further genes annotated to more specific terms (1):
tasor.S

Identifier: GO:0005677
Parent terms: is a nuclear protein-containing complex
Child terms with annotated genes: HUSH complex (1)
